GO0030375 thyroid hormone receptor coactivator activity
Homo sapiens, miEAA, miRWalk GO mature

microRNAs (16):
hsa-let-7b-5p hsa-miR-10a-5p hsa-miR-125b-5p hsa-miR-137-3p hsa-miR-193b-3p hsa-miR-197-3p hsa-miR-205-5p hsa-miR-24-3p hsa-miR-26b-5p hsa-miR-30c-5p hsa-miR-335-5p hsa-miR-346 hsa-miR-484 hsa-miR-7-5p hsa-miR-92a-3p hsa-miR-96-5p
